GO term: cellular response to superoxide
Species: Rattus norvegicus
Database: Gene Ontology annotations
Description: Any process that results in a change in state or activity of a cell (in terms of movement, secretion, enzyme production, gene expression, etc.) as a result of a superoxide stimulus. Superoxide is the anion, oxygen-, formed by addition of one electron to dioxygen (O2) or any compound containing the superoxide anion.
Identifier: GO:0071451
Parent terms: is a response to superoxide; is a cellular response to oxygen radical
Child terms with annotated genes: removal of superoxide radicals (17)
Aspect: biological process
Evidence codes: IBA biological aspect of ancestor; IEA electronic annotation; IEP expression pattern; ISO sequence orthology

Genes annotated directly (3):
- Adprs (ADP-ribosylserine hydrolase): acts upstream of or within, ISO | involved in, IBA; IEA; ISO
- Glrx2 (glutaredoxin 2): involved in, IEP PMID:25126518
- Parp1 (poly (ADP-ribose) polymerase 1): acts upstream of or within, ISO

Further genes annotated to more specific terms (17):
Apoa4, Atp7a, Ccs, Cygb, Fancc, Mb, Mpo, Mt3, Nos3, Nqo1, Park7, Prdx1, Prdx1l1, Prdx2, Sod1, Sod2, Sod3
